# structural constituent of chromatin

Organism: Xenopus tropicalis
Source: Gene Ontology annotations
Aspect: molecular function
Evidence codes: IBA biological aspect of ancestor; IEA electronic annotation

The action of a molecule that contributes to the structural integrity of chromatin.

Genes annotated directly: enables, IEA; IBA (33):
h2ac7, LOC100485271, h2ac17, h2ax.2, macroh2a1, LOC100485854, h2ax, h4c1, h2ac13, LOC116411635, LOC101731067, macroh2a2, LOC108645245, LOC100496089, LOC100488074, LOC100498553, h2ac16, LOC100497984, LOC116406475, LOC100492975, LOC116411533, LOC100485548, LOC100485665, LOC101733262, h2az1,
LOC100486672, LOC100488903, LOC100487632, h2bc21, LOC116407737, LOC101731006, LOC100496244, LOC116407591

Genes annotated directly: enables, IEA (64):
LOC100485239, LOC116407570, LOC101732876, h1-10.2, LOC116407592, h4c15, LOC116409809, h1-3, LOC101732157, h3c15, LOC100496496, LOC116411633, LOC100495663, LOC116411628, LOC101734776, LOC100493093, h2ac1, h1-6, LOC101730761, XB5731801, LOC100495494, XB5900552, h1-5, LOC100498492, LOC101734349,
LOC116407573, LOC100497764, LOC100495870, h1-0, h1-8, LOC116407572, LOC101730918, LOC100495041, LOC116409814, LOC101730703, cenpa, LOC101735136, LOC116409813, LOC100496657, h3-3b, LOC100498235, LOC101732699, LOC100487067, LOC100497289, LOC116407574, LOC108645423, LOC108646285, LOC101730806, LOC101733009, LOC100496974,
LOC101731527, rad51ap1, LOC101734628, h2bc14, LOC100486870, LOC100488698, LOC101734931, h3-3a, h1-10, LOC116407575, h2az2, LOC101730473, LOC100486653, LOC101730903

Genes annotated directly: enables, IBA (9):
LOC101734900 h2ac12 TGas081o10.1 h2bc12 h2ac21 h3c13 h2bc11 LOC100491383 TGas113e22.1

Identifier: GO:0030527
Parent terms: is a structural molecule activity
